# miR-382-3p

Organism: Mus musculus
Source: TargetScan Mouse
Method: predicted from conserved seed matches in 3' UTRs; 8mer sites are usually the strongest, then 7mer-m8 and 7mer-A1

Predicted targets whose best site is 7mer-1a (51):
Trip11, Sh3pxd2a, Kpna4, Rap1a, Aak1, Fam222b, Fgf16, Rag1, Fam168b, Erlin2, Papln, Tns1, Arl3, Cybrd1, Ret, Kctd16, Hs6st3, Fam219a, Gm6133, Pbx1, Rheb, Phlpp1, Paqr9, Eef1a1, Rbm26,
Rem1, Las1l, Irx2, Suv39h2, Pfdn4, Atad1, Faxc, Zfp292, Dcun1d1, Ints1, Kpna6, Camk1d, Amd1, Gphn, Kcnh1, Baz1a, Fgf18, Klhl24, Mrrf, Arid1b, Bhlhe41, Mxi1, Nrp1, Ywhaq, Kcns3,
Swt1

Predicted targets whose best site is 7mer-m8 (94):
1700025G04Rik, Abhd13, Atg7, Atp13a3, B4galt5, BC005537, Btrc, Cacna1c, Camsap2, Ccdc178, Ccnt1, Ccny, Cd47, Cftr, Clp1, Cmtr2, Cpne4, Dnajb14, Dnajc3, Eef1akmt2, Eif4ebp1, Eif4h, Elovl3, Epb41l3, Eps15l1,
Etnk1, Fam114a1, Fam229a, Fgf10, Foxb1, Foxo3, Gk, Hipk3, Hpse2, Hycc2, Il6ra, Inhbb, Jazf1, Kcnma1, Klhl14, Kmt5b, Macir, Map3k19, Mapk6, Metap1, Mff, Mycbp, Nckap1, Ndfip1, Nfe2,
Nfx1, Nfyb, Nr3c1, Nsun3, Ntrk3, Nuak1, Nufip2, Nup153, Nwd2, Osbpl3, Pax6, Pcdh1, Plagl2, Plce1, Plekhf2, Pnisr, Pnkd, Prkd1, Ptrh2, Rasa2, Rbbp6, Rpgrip1l, Sap30l, Selenos, Spred2,
Tceanc, Tcf20, Thap3, Tm4sf4, Trib1, Trps1, Ube2d2a, Ubl4b, Ubr3, Ubxn4, Wapl, Wasf2, Ythdf3, Zbtb10, Zbtb20, Zfc3h1, Zfr, Zfyve16, Zzz3

Predicted targets whose best site is 8mer (71):
- Cyria (CYFIP related Rac1 interactor A)
- Pard6b (par-6 family cell polarity regulator beta)
- Col24a1 (collagen, type XXIV, alpha 1)
- Ahcyl1 (S-adenosylhomocysteine hydrolase-like 1)
- Wwp1 (WW domain containing E3 ubiquitin protein ligase 1)
- Amer2 (APC membrane recruitment 2)
- Anp32e (acidic nuclear phosphoprotein 32 family member E)
- Enah (ENAH actin regulator)
- Itprid2 (ITPR interacting domain containing 2)
- Cab39 (calcium binding protein 39)
- Cxcl15 (C-X-C motif chemokine ligand 15)
- Hivep1 (human immunodeficiency virus type I enhancer binding protein 1)
- Pik3r1 (phosphoinositide-3-kinase regulatory subunit 1)
- Map2k6 (mitogen-activated protein kinase kinase 6)
- Slc23a2 (solute carrier family 23 (nucleobase transporters), member 2)
- Sgcd (sarcoglycan, delta (dystrophin-associated glycoprotein))
- Man1a2 (mannosidase, alpha, class 1A, member 2)
- Gja1 (gap junction protein, alpha 1)
- Hrct1 (histidine rich carboxyl terminus 1)
- Mex3c (mex3 RNA binding family member C)
- Cdh9 (cadherin 9)
- Surf2 (surfeit gene 2)
- Azin1 (antizyme inhibitor 1)
- Tmbim6 (transmembrane BAX inhibitor motif containing 6)
- Tmem170 (transmembrane protein 170)
- mt-Nd6 (NADH dehydrogenase 6, mitochondrial)
- Nphs2 (nephrosis 2, podocin)
- Usp12 (ubiquitin specific peptidase 12)
- Micu1 (mitochondrial calcium uptake 1)
- Herc1 (HECT and RLD domain containing E3 ubiquitin protein ligase family member 1)
- Sntn (sentan, cilia apical structure protein)
- Sepsecs (Sep (O-phosphoserine) tRNA:Sec (selenocysteine) tRNA synthase)
- 3830408C21Rik (RIKEN cDNA 3830408C21 gene)
- Slc5a3 (solute carrier family 5 (inositol transporters), member 3)
- Htr2c (5-hydroxytryptamine (serotonin) receptor 2C)
- Slbp (stem-loop binding protein)
- Trpc5 (transient receptor potential cation channel, subfamily C, member 5)
- Tfcp2 (transcription factor CP2)
- Ddx3y (DEAD box helicase 3, Y-linked)
- Pdia5 (protein disulfide isomerase associated 5)
- Foxk1 (forkhead box K1)
- Klf12 (Kruppel-like transcription factor 12)
- Crybg3 (beta-gamma crystallin domain containing 3)
- Fam228a (family with sequence similarity 228, member A)
- Bhlhe22 (basic helix-loop-helix family, member e22)
- Wipf1 (WAS/WASL interacting protein family, member 1)
- Gpm6b (glycoprotein m6b)
- Gprin3 (GPRIN family member 3)
- G3bp1 (G3BP stress granule assembly factor 1)
- Egr3 (early growth response 3)
- Nova1 (NOVA alternative splicing regulator 1)
- Rc3h1 (RING CCCH (C3H) domains 1)
- Marchf1 (membrane associated ring-CH-type finger 1)
- Csmd3 (CUB and Sushi multiple domains 3)
- Itga1 (integrin alpha 1)
- Rabep1 (rabaptin, RAB GTPase binding effector protein 1)
- Ddx3x (DEAD box helicase 3, X-linked)
- Rnf128 (ring finger protein 128)
- Klhl29 (kelch-like 29)
- Tmem33 (transmembrane protein 33)
- Ammecr1 (AMMECR nuclear protein 1)
- Phxr2 (per-hexamer repeat gene 2)
- Zfp281 (zinc finger protein 281)
- Nebl (nebulette)
- Tmod2 (tropomodulin 2)
- Nfu1 (NFU1 iron-sulfur cluster scaffold)
- Dio2 (deiodinase, iodothyronine, type II)
- Dcaf7 (DDB1 and CUL4 associated factor 7)
- Nlgn1 (neuroligin 1)
- Dleu7 (deleted in lymphocytic leukemia, 7)
- Cfap119 (cilia and flagella associated protein 119)
